PRDM12 (PR/SET domain 12)
Homo sapiens, GTRD 20.06

Method: at least one ChIP-seq meta-cluster of the factor in the promoter, -1000 to +100 bp from the transcription start site

Bound genes (193):
AC005086.2, AC005393.1, AC025277.1, AC103925.1, AC135050.5, AC135457.1, AC138904.3, AC245187.1, ACACA, ACER3, ADA, AGMAT, AL022334.2, AL078604.2, AL121890.2, ALDOA, ANGEL1, ANGPTL6, AP1S3, ARMH3, ARPC1A, ASS1P5, AURKB, BBLNP1, BORCS6,
C1orf87, C6orf141, CAPN9-AS1, CCNB3, CD160, CDCA7P1, CDK4, CEACAM21, CENPV, CFAP299, CLDN23, COPS3, COQ10A, CROCCP3, CTNNA2, CWC25, CYP1B1-AS1, DAGLB, DAZAP2, DHTKD1, DNAI4, DRC2, DRC4, DUS2, ENSG00000213187,
ENSG00000214886, ENSG00000225522, ENSG00000228191, ENSG00000228285, ENSG00000232230, ENSG00000232879, ENSG00000233200, ENSG00000234336, ENSG00000235819, ENSG00000240052, ENSG00000244561, ENSG00000250166, ENSG00000254929, ENSG00000256582, ENSG00000261332, ENSG00000265883, ENSG00000267321, ENSG00000268889, ENSG00000271269, ENSG00000271900, ENSG00000273988, ENSG00000273997, ENSG00000278883, ENSG00000279095, ENSG00000279220,
ENSG00000279524, ENSG00000279631, ENSG00000280202, ENSG00000280298, ESPN, EXOSC2, FABP5P3, FCHO2, FES, FMN2, FRMD7, GALNTL5, GDI2, GIT2, GLG1, GTF2I, GXYLT2, HAPLN2, HEBP2, HNRNPMP2, IGSF21, IL16, ILDR1, KAT8, KRT18P45,
LINC00581, LINC01235, LINC01485, LINC01641, LIPA, LOC100288637, LOC100422497, LOC105374235, LOC124900525, LOC124903956, LUZP1, LYN, MAP4K5, MB, MED21, Metazoa_SRP, MIR3162, MIR3529, MIR3908, MIX23, MLST8, MORF4L1P5, MTFMT, MTND1P14, MTO1,
NAPSA, NLE1, NOL6, NPAT, NPLOC4, NUCB1-AS1, OR1X5P, PFAS, PLA2G15, PLA2G4C, PMM1, PPATP1, PPP1R42, PTK2B, PTPN2, QSER1, RB1CC1, RFC1, RN7SKP270, RN7SL93P, RNA5SP474, RND1, RNU4-62P, RNU6-1003P, RNU6-1340P,
RNU6-166P, RNU6-386P, RNU6-847P, RNU6-916P, RNU6ATAC36P, RORA, RPL32P27, RPL36, RPS20P17, RRN3P1, SCN3B, SDAD1P3, SDC4, SH2B3, SLC22A11, SLC25A16, SLC6A1, SLFN12, SNAP25, SOX9-AS1, SPATS2L, SPEG, SPMIP10, SSX7, STX4,
SYCE2, TCEAL8P1, TGFB1, TMEM98, TNFRSF10B, TNFRSF12A, TPRXL, TRIM15, TRPV1, TTC1, UTP4, VOPP1, VPS39, WNT8A, YAP1P1, Y_RNA, Z98941.1, ZNF675
